# Nabumetone Action Pathway

Organism: Homo sapiens
Source: SMPDB, Enrichment Map gene sets

Genes (29):
CYP4F2, PRXL2B, ALOX5, CYP2U1, CYP2J2, CBR1, CYP4F3, ALOX12B, PTGES, TBXAS1, PLA2G4B, CYP2C8, PTGS1, PTGS2, CYP4F8, PTGIS, ALOX15B, GGT1, PTGDS, AKR1C3, CYP2E1, CYP2B6, ALOX12, LTA4H, ALOX15,
GPX1, LTC4S, EPHX2, CYP4A11

Identifier: SMP0000114
